Organism: Homo sapiens
Source: Enrichr library Rummagene transcription factors
Set type: gene sets mined from supplementary tables of open-access papers
Resource: https://rummagene.com/

Genes (98):
ANKRD1, ATP1B4, B4GALNT2, BCO1, BMP10, CBLN4, CCKBR, CHRNE, CMYA5, CNTNAP4, CPLX2, CPLX3, CRABP1, CYP1A2, DDX4, DHRS7C, DIRAS2, DRC1, FAM216B, FBXO40, FRMD7, FRMPD2, FRMPD2B, FUT9, FXYD4,
GAD1, GHRH, GJB1, GJD2, GRM4, GUCA1A, GUCA1ANB-GUCA1A, HCN1, HNF4G, HOXA9, ILDR1, INSM1, KCNG2, KCNJ3, KCNK2, LHFPL4, LHX2, LMAN1L, LRRC10, MB, MMP3, MYBPHL, MYH6, MYL4, MYL7,
MYLK3, MYPN, NKX2-5, NKX6-2, NMRK2, NPPA, NPPB, NR0B1, NR2E1, OR10P1, PDYN, PIK3C2G, PLPPR1, PLPPR5, POPDC2, PRKG2, PRR32, PRSS12, PVALB, RASAL1, RD3L, RFX4, RHOXF1, RXFP1, SACK1B,
SBK2, SBK3, SHD, SIM1, SLC15A1, SLC24A2, SLC6A15, SLC6A5, SLN, SOX21, SOX3, SPOCK3, STON1, STON1-GTF2A1L, SVOPL, TBX20, TBX5, TNNT2, TOX3, UROC1, VGLL2, VSTM2A, VWDE

Set: PMC7846764-41598 2021 81773 MOESM3 ESM.xlsx-b-Heart AA TEAD1
Study: PMC7846764
